Curated Gene Ontology annotations of one organism
Evidence codes: ISS sequence or structural similarity

host cell cytoplasm (cellular component, GO:0030430)
- PA (Protein PA-X): located in, ISS

host cell nucleus (cellular component, GO:0042025)
- PA: located in, ISS

symbiont-mediated suppression of host cytoplasmic pattern recognition receptor signaling pathway via inhibition of MAVS activity (biological process, GO:0039545)
- PB1-F2 (Putative protein PB1-F2): involved in, ISS

Organism: Influenza A virus (A/swine/Wisconsin/1/1967(H1N1))
